myofibrillar myopathy 5
Danio rerio, Alliance of Genome Resources disease annotations

A myofibrillar myopathy that has material basis in heterozygous mutation in the FLNC gene on chromosome 7q32.

Identifier: DOID:0080096
Synonyms: filamin C-related myofibrillar myopathy; filaminopathy; filaminopathy, autosomal dominant; MFM5; MFM, filamin C-related
Parent terms: is a autosomal dominant disease; is a myofibrillar myopathy
Evidence codes: IEA electronic annotation

Associated genes (4):
- flna (filamin A, alpha (actin binding protein 280)): implicated via orthology, IEA based on cher (Dme)
- flnba (filamin B a): implicated via orthology, IEA based on cher (Dme)
- flnca (filamin C, gamma a (actin binding protein 280)): implicated via orthology, IEA based on FLNC (Hsa), Flnc (Mmu)
- flncb (filamin C, gamma b (actin binding protein 280)): implicated via orthology, IEA based on FLNC (Hsa), Flnc (Mmu), cher (Dme)
